Organism: Canis lupus familiaris
Source: Gene Ontology annotations
Aspect: biological process
Evidence codes: IBA biological aspect of ancestor; IEA electronic annotation; ISS sequence or structural similarity

Genes annotated directly (8):
- TEX15 (testis expressed 15, meiosis and synapsis associated): involved in, IBA; IEA
- TEX12 (testis expressed 12): involved in, IBA; IEA
- SYCE3: involved in, IEA; IBA
- HORMAD2 (HORMA domain containing 2): involved in, IBA
- HORMAD1 (HORMA domain containing 1): involved in, IBA; IEA; ISS
- C1orf146: involved in, IEA; IBA
- TRIP13 (thyroid hormone receptor interactor 13): involved in, ISS; IEA
- TEX11 (testis expressed 11): involved in, IBA; IEA

Genes annotated directly: involved in, IEA (7):
BAG6, C14orf39, MEIOC, SYCE1, SYCE1L, SYCE2, SYCP1

GO term: synaptonemal complex assembly
The cell cycle process in which the synaptonemal complex is formed. This is a structure that holds paired chromosomes together during prophase I of meiosis and that promotes genetic recombination.
Identifier: GO:0007130
Synonyms: synaptonemal complex formation
Parent terms: is a cellular component assembly; is a chromosome organization involved in meiotic cell cycle; is a synaptonemal complex organization; part of homologous chromosome pairing at meiosis
Child terms with annotated genes: lateral element assembly (1)
